Organism: Mus musculus
Source: miEAA, GO Annotations indirect mature

microRNAs (51):
- mmu-miR-124-3p
- mmu-miR-137-3p
- mmu-miR-3102-3p
- mmu-miR-3082-3p
- mmu-miR-181a-5p
- mmu-miR-467g
- mmu-miR-223-3p
- mmu-miR-295-5p
- mmu-miR-466a-3p
- mmu-miR-5125
- mmu-miR-9-5p
- mmu-miR-669m-3p
- mmu-miR-351-5p
- mmu-miR-466n-3p
- mmu-miR-125a-5p
- mmu-miR-324-3p
- mmu-miR-294-5p
- mmu-miR-466d-3p
- mmu-miR-27b-3p
- mmu-miR-26a-5p
- mmu-miR-214-3p
- mmu-miR-3085-3p
- mmu-miR-709
- mmu-miR-466e-3p
- mmu-miR-1195
- mmu-miR-155-5p
- mmu-miR-875-5p
- mmu-miR-291a-3p
- mmu-miR-3087-3p
- mmu-miR-129-1-3p
- mmu-miR-27a-3p
- mmu-miR-125b-5p
- mmu-miR-92a-3p
- mmu-miR-3089-5p
- mmu-miR-669f-3p
- mmu-miR-3474
- mmu-miR-190a-5p
- mmu-miR-192-5p
- mmu-miR-20a-5p
- mmu-miR-19b-3p
- mmu-miR-146a-5p
- mmu-miR-7a-5p
- mmu-miR-7578
- mmu-miR-3110-5p
- mmu-miR-291b-3p
- mmu-miR-23a-3p
- mmu-miR-3064-5p
- mmu-miR-129-2-3p
- mmu-miR-297b-3p
- mmu-miR-3470b
- mmu-miR-7b-5p

microRNA set: RNA polymerase II core promoter sequence-specific DNA binding (GO:0000979)
